Mafb (MAF bZIP transcription factor B)
Mus musculus, TransmiR v3, ChIP-seq

Level 1: binding at a predicted promoter (53):
- mmu-mir-3473g
- mmu-mir-1942
- mmu-mir-7084
- mmu-mir-6361
- mmu-mir-1930
- mmu-mir-6541
- mmu-mir-7047
- mmu-mir-5617
- mmu-mir-7057
- mmu-mir-7077
- mmu-mir-339
- mmu-mir-1894
- mmu-mir-1948
- mmu-mir-6973a
- mmu-mir-7078
- mmu-mir-1893
- mmu-mir-3065
- mmu-mir-7081
- mmu-mir-6546
- mmu-mir-12201
- mmu-mir-350
- mmu-mir-5129
- mmu-mir-7040
- mmu-mir-6961
- mmu-mir-7028
- mmu-mir-3064
- mmu-mir-7024
- mmu-mir-3971
- mmu-mir-22
- mmu-mir-12196
- mmu-mir-7038
- mmu-mir-6999
- mmu-mir-3473e
- mmu-mir-1970c
- mmu-mir-5135
- mmu-mir-6911
- mmu-mir-5623
- mmu-mir-688
- mmu-mir-330
- mmu-mir-6376
- mmu-mir-497b
- mmu-mir-5615-1
- mmu-mir-6963
- mmu-mir-6236
- mmu-mir-6928
- mmu-mir-8098
- mmu-mir-3084-1
- mmu-mir-101c
- mmu-mir-8111
- mmu-mir-6391
- mmu-mir-3082
- mmu-mir-7011
- mmu-mir-7687

Level 2: binding at a promoter supported by high-throughput data (19):
mmu-mir-7012, mmu-mir-207, mmu-mir-146a, mmu-mir-342, mmu-mir-5125, mmu-mir-1199, mmu-mir-1956, mmu-mir-223, mmu-mir-151, mmu-mir-511, mmu-mir-7682, mmu-mir-5122, mmu-mir-6964, mmu-mir-21a, mmu-mir-16-1, mmu-mir-5130, mmu-mir-26b, mmu-mir-15a, mmu-mir-1983
